(2E)-butenoyl-CoA hydratase activity
Escherichia coli K-12, Gene Ontology annotations

Catalysis of the reaction: 3-hydroxybutanoyl-CoA = (2E)-butenoyl-CoA + H2O. (2E)-butenoyl-CoA is also known as crotonoyl-CoA.

Identifier: GO:0120092
Synonyms: crotonyl-CoA hydratase activity
Parent terms: is a 3-hydroxyacyl-CoA dehydratase activity
Aspect: molecular function
Evidence codes: EXP inferred from experiment; IEA electronic annotation

Genes annotated directly (1):
- caiD (crotonobetainyl-CoA hydratase): enables, EXP PMID:11551212; IEA
